Therapeutic Target Database, literature-reported target

Drugs by highest clinical status
Investigative: Pyr3 (blocker (channel blocker)); KB-R7943 (blocker (channel blocker)); BTP2 (blocker (channel blocker)); ACAA (blocker (channel blocker)); OAG (activator); 2-APB (blocker (channel blocker))

Function: Thought to form a receptor-activated non-selective calcium permeant cation channel. Probably is operated by a phosphatidylinositol second messenger system activated by receptor tyrosine kinases or G-protein coupled receptors. Activated by diacylglycerol (DAG) in a membrane-delimited fashion, independently of protein kinase C, and by inositol 1,4,5- triphosphate receptors (ITPR) with bound IP3. May also be activated by internalcalcium store depletion.
Class: Transient receptor potential catioin channel
Synonyms: TrpC3; Htrp3; Htrp-3
Gene: TRPC3
Target: Short transient receptor potential channel 3 (TRPC3)
